microRNA set: chemoattractant activity (GO:0042056)
Species: Homo sapiens
Database: miEAA, GO Annotations indirect mature

microRNAs (616):
hsa-miR-4328 hsa-miR-302f hsa-miR-939-3p hsa-miR-3129-5p hsa-miR-4762-5p hsa-miR-548f-3p hsa-miR-4731-5p hsa-miR-302a-3p hsa-miR-4659a-3p hsa-miR-3202 hsa-miR-6734-3p hsa-miR-504-5p hsa-miR-218-5p hsa-let-7i-5p hsa-miR-1303 hsa-miR-5093 hsa-miR-548am-3p hsa-miR-617 hsa-miR-3671 hsa-miR-4769-3p hsa-miR-6873-5p hsa-miR-302a-5p hsa-miR-450a-1-3p hsa-miR-1913 hsa-miR-144-3p
hsa-miR-4699-3p hsa-miR-200b-3p hsa-miR-3152-3p hsa-miR-199b-3p hsa-let-7f-1-3p hsa-miR-186-5p hsa-miR-4719 hsa-miR-296-5p hsa-miR-5692b hsa-miR-106a-5p hsa-miR-8485 hsa-miR-548n hsa-miR-558 hsa-miR-520b-3p hsa-miR-423-3p hsa-miR-206 hsa-miR-187-3p hsa-miR-6875-5p hsa-miR-3691-3p hsa-miR-6830-3p hsa-miR-3976 hsa-miR-4722-3p hsa-miR-190a-3p hsa-miR-557 hsa-miR-6791-5p
hsa-miR-593-3p hsa-miR-20b-5p hsa-miR-548u hsa-miR-6826-5p hsa-miR-5010-3p hsa-miR-5193 hsa-miR-454-5p hsa-miR-1284 hsa-miR-7-2-3p hsa-let-7g-5p hsa-miR-3924 hsa-miR-516b-3p hsa-miR-6074 hsa-miR-4673 hsa-miR-3919 hsa-miR-4324 hsa-miR-4793-5p hsa-miR-374b-5p hsa-miR-605-5p hsa-miR-205-5p hsa-miR-34b-3p hsa-miR-7157-5p hsa-miR-3160-3p hsa-miR-25-3p hsa-miR-3667-3p
hsa-miR-1281 hsa-miR-6730-5p hsa-miR-3686 hsa-miR-103a-2-5p hsa-miR-4764-5p hsa-miR-129-5p hsa-miR-5694 hsa-miR-374b-3p hsa-miR-6891-3p hsa-miR-6893-5p hsa-miR-6838-5p hsa-miR-6881-3p hsa-miR-1915-5p hsa-miR-1305 hsa-miR-577 hsa-miR-6880-5p hsa-miR-5089-5p hsa-miR-4726-5p hsa-miR-7845-5p hsa-miR-215-5p hsa-miR-6508-3p hsa-let-7g-3p hsa-miR-4775 hsa-miR-571 hsa-miR-3667-5p
hsa-miR-520e-3p hsa-miR-4522 hsa-miR-936 hsa-miR-300 hsa-miR-92b-3p hsa-miR-3613-3p hsa-miR-632 hsa-miR-767-5p hsa-miR-4735-5p hsa-miR-506-5p hsa-miR-6895-3p hsa-miR-4707-3p hsa-miR-548t-5p hsa-miR-4263 hsa-miR-1252-3p hsa-miR-5580-3p hsa-miR-1207-5p hsa-miR-1285-3p hsa-miR-223-5p hsa-miR-302d-5p hsa-miR-302e hsa-miR-548p hsa-miR-1976 hsa-miR-4645-5p hsa-miR-3200-5p
hsa-miR-4291 hsa-miR-3662 hsa-miR-381-3p hsa-miR-526b-3p hsa-miR-329-3p hsa-miR-6836-5p hsa-miR-6770-5p hsa-miR-4711-3p hsa-miR-148b-3p hsa-miR-3677-5p hsa-miR-4424 hsa-miR-646 hsa-miR-302c-3p hsa-miR-1206 hsa-miR-16-1-3p hsa-miR-205-3p hsa-miR-6756-5p hsa-miR-497-5p hsa-miR-4497 hsa-miR-328-3p hsa-miR-200c-5p hsa-miR-3935 hsa-miR-4433b-3p hsa-miR-612 hsa-miR-508-5p
hsa-miR-196a-3p hsa-miR-4434 hsa-miR-212-5p hsa-miR-3179 hsa-miR-495-3p hsa-miR-23b-3p hsa-miR-192-5p hsa-miR-502-5p hsa-miR-26a-5p hsa-miR-20a-5p hsa-miR-4519 hsa-miR-5692a hsa-miR-1262 hsa-miR-297 hsa-miR-219a-1-3p hsa-miR-619-5p hsa-miR-373-3p hsa-miR-1277-5p hsa-miR-130b-5p hsa-miR-6890-3p hsa-miR-6793-5p hsa-miR-3122 hsa-miR-4284 hsa-miR-1-5p hsa-miR-15a-5p
hsa-miR-4757-5p hsa-miR-29c-3p hsa-miR-4747-5p hsa-miR-29a-3p hsa-miR-6736-3p hsa-miR-335-5p hsa-miR-363-3p hsa-miR-6766-5p hsa-miR-4753-3p hsa-miR-135a-5p hsa-miR-6736-5p hsa-miR-642a-3p hsa-miR-4483 hsa-miR-6747-3p hsa-miR-942-3p hsa-miR-7151-3p hsa-miR-4678 hsa-miR-126-5p hsa-miR-6727-3p hsa-miR-6790-3p hsa-miR-3065-5p hsa-miR-548l hsa-miR-3664-5p hsa-miR-98-3p hsa-miR-6072
hsa-miR-6742-3p hsa-miR-299-3p hsa-miR-186-3p hsa-miR-3177-5p hsa-miR-4701-3p hsa-miR-507 hsa-miR-125a-5p hsa-miR-548c-3p hsa-miR-6792-3p hsa-miR-4329 hsa-miR-6895-5p hsa-miR-7847-3p hsa-miR-568 hsa-miR-6744-3p hsa-miR-5000-3p hsa-miR-5589-5p hsa-miR-3126-5p hsa-miR-5699-3p hsa-miR-607 hsa-miR-34a-5p hsa-miR-3977 hsa-miR-183-3p hsa-miR-8070 hsa-miR-670-3p hsa-miR-1468-3p
hsa-miR-3529-3p hsa-miR-4729 hsa-miR-33a-5p hsa-miR-940 hsa-miR-187-5p hsa-miR-3689d hsa-miR-3688-3p hsa-miR-1247-3p hsa-miR-140-5p hsa-miR-98-5p hsa-miR-184 hsa-miR-6079 hsa-miR-3680-3p hsa-miR-451a hsa-miR-4770 hsa-miR-7850-5p hsa-miR-4796-3p hsa-miR-5189-5p hsa-miR-7161-5p hsa-miR-5584-5p hsa-miR-148a-3p hsa-miR-130a-5p hsa-miR-369-3p hsa-miR-6768-5p hsa-miR-181b-5p
hsa-miR-4763-3p hsa-let-7c-5p hsa-miR-5681a hsa-miR-548ae-3p hsa-miR-582-5p hsa-miR-107 hsa-miR-3187-5p hsa-miR-3916 hsa-miR-450b-5p hsa-miR-4684-5p hsa-miR-6748-3p hsa-miR-6776-5p hsa-miR-330-3p hsa-miR-4640-5p hsa-miR-648 hsa-miR-101-5p hsa-miR-3622b-3p hsa-miR-6758-5p hsa-miR-548av-3p hsa-miR-4292 hsa-miR-320a-3p hsa-miR-4727-5p hsa-miR-7705 hsa-miR-6817-3p hsa-miR-21-5p
hsa-miR-4798-5p hsa-miR-3913-5p hsa-miR-26b-3p hsa-miR-23a-3p hsa-miR-4288 hsa-miR-6514-3p hsa-miR-1-3p hsa-miR-520g-3p hsa-miR-302b-5p hsa-miR-545-3p hsa-miR-211-3p hsa-miR-6835-3p hsa-miR-598-5p hsa-miR-6866-5p hsa-miR-126-3p hsa-miR-6869-5p hsa-miR-2681-3p hsa-let-7b-5p hsa-miR-6873-3p hsa-miR-4421 hsa-miR-562 hsa-miR-24-3p hsa-miR-153-3p hsa-miR-424-5p hsa-miR-5703
hsa-miR-361-5p hsa-miR-4638-5p hsa-miR-324-3p hsa-miR-5695 hsa-miR-4668-5p hsa-miR-548az-3p hsa-miR-1237-3p hsa-miR-3646 hsa-miR-3119 hsa-miR-660-3p hsa-miR-6859-5p hsa-miR-1200 hsa-miR-4682 hsa-miR-9-5p hsa-miR-3065-3p hsa-miR-6831-5p hsa-miR-4533 hsa-miR-4793-3p hsa-miR-4460 hsa-miR-101-3p hsa-miR-544b hsa-miR-6878-3p hsa-miR-548x-3p hsa-let-7e-5p hsa-miR-4269
hsa-miR-134-5p hsa-miR-6894-3p hsa-miR-6501-3p hsa-miR-193a-3p hsa-miR-4716-3p hsa-miR-548j-3p hsa-miR-1283 hsa-miR-5011-5p hsa-miR-6853-5p hsa-miR-100-5p hsa-miR-367-3p hsa-miR-147a hsa-miR-125a-3p hsa-miR-3609 hsa-miR-3120-5p hsa-miR-152-3p hsa-miR-374a-3p hsa-miR-520d-3p hsa-miR-5688 hsa-miR-122-5p hsa-miR-519b-3p hsa-miR-27b-3p hsa-miR-1231 hsa-miR-6817-5p hsa-miR-6818-3p
hsa-miR-519d-3p hsa-miR-195-5p hsa-miR-4422 hsa-miR-550a-3p hsa-miR-1226-3p hsa-miR-3125 hsa-miR-3156-5p hsa-miR-873-3p hsa-miR-7977 hsa-miR-744-5p hsa-miR-3153 hsa-miR-7109-3p hsa-miR-6749-3p hsa-miR-4789-5p hsa-miR-152-5p hsa-miR-6841-3p hsa-miR-6745 hsa-miR-6794-5p hsa-miR-429 hsa-miR-718 hsa-miR-5697 hsa-miR-6778-3p hsa-miR-181c-3p hsa-miR-1236-3p hsa-miR-374c-3p
hsa-miR-625-5p hsa-miR-6807-5p hsa-miR-7976 hsa-miR-6833-3p hsa-miR-5003-3p hsa-miR-708-3p hsa-miR-4308 hsa-miR-548aq-3p hsa-miR-195-3p hsa-miR-3928-5p hsa-miR-376a-3p hsa-miR-6739-5p hsa-miR-3713 hsa-miR-6499-3p hsa-miR-1911-3p hsa-miR-511-5p hsa-miR-106b-5p hsa-miR-18a-3p hsa-miR-4705 hsa-miR-8084 hsa-miR-4452 hsa-miR-1307-3p hsa-miR-378a-3p hsa-miR-4524b-5p hsa-miR-516a-3p
hsa-miR-193b-3p hsa-miR-192-3p hsa-miR-383-3p hsa-miR-410-3p hsa-miR-542-3p hsa-miR-3163 hsa-miR-145-5p hsa-miR-17-5p hsa-miR-548aj-3p hsa-miR-216b-5p hsa-miR-6506-5p hsa-miR-664a-3p hsa-miR-600 hsa-miR-127-5p hsa-miR-92a-3p hsa-miR-548a-3p hsa-miR-6809-5p hsa-miR-7703 hsa-miR-548m hsa-miR-548ar-3p hsa-miR-3941 hsa-miR-7152-3p hsa-miR-892c-5p hsa-miR-4509 hsa-miR-4778-3p
hsa-miR-759 hsa-miR-3185 hsa-miR-6759-5p hsa-miR-191-3p hsa-miR-7152-5p hsa-miR-548ah-3p hsa-miR-6753-5p hsa-miR-133a-3p hsa-miR-3622a-3p hsa-miR-6720-5p hsa-miR-23c hsa-miR-6808-5p hsa-miR-6769a-5p hsa-miR-6806-3p hsa-miR-214-3p hsa-miR-6715b-5p hsa-miR-5196-3p hsa-let-7b-3p hsa-miR-4768-5p hsa-miR-32-5p hsa-miR-511-3p hsa-miR-520c-3p hsa-miR-628-5p hsa-miR-6132 hsa-miR-6769b-5p
hsa-miR-2115-5p hsa-miR-4451 hsa-miR-4744 hsa-miR-595 hsa-miR-3672 hsa-miR-1276 hsa-miR-891b hsa-miR-4659b-3p hsa-miR-4485-5p hsa-miR-6798-5p hsa-miR-1909-3p hsa-miR-6088 hsa-miR-6821-3p hsa-miR-372-3p hsa-miR-642b-3p hsa-miR-6871-3p hsa-miR-942-5p hsa-miR-512-3p hsa-miR-6864-3p hsa-miR-7-1-3p hsa-miR-4252 hsa-miR-4692 hsa-miR-887-5p hsa-miR-6515-3p hsa-miR-6860
hsa-miR-20a-3p hsa-miR-376b-3p hsa-miR-150-5p hsa-miR-519c-3p hsa-miR-4500 hsa-miR-16-5p hsa-miR-766-3p hsa-miR-4458 hsa-miR-4448 hsa-miR-4766-3p hsa-miR-6849-3p hsa-miR-22-3p hsa-miR-4325 hsa-miR-6888-3p hsa-miR-4436a hsa-miR-1265 hsa-miR-6504-3p hsa-miR-135b-5p hsa-miR-3149 hsa-miR-374a-5p hsa-miR-6512-3p hsa-miR-15b-5p hsa-miR-424-3p hsa-miR-6853-3p hsa-miR-627-3p
hsa-miR-146b-3p hsa-miR-6829-3p hsa-let-7a-2-3p hsa-miR-576-5p hsa-miR-362-3p hsa-miR-3174 hsa-miR-1183 hsa-miR-592 hsa-miR-4668-3p hsa-miR-7162-5p hsa-miR-143-3p hsa-miR-4516 hsa-miR-103a-3p hsa-miR-3123 hsa-miR-4724-5p hsa-miR-4670-3p hsa-miR-6733-5p hsa-let-7f-5p hsa-miR-452-3p hsa-miR-6722-3p hsa-miR-7110-3p hsa-miR-670-5p hsa-miR-199a-3p hsa-miR-661 hsa-miR-3148
hsa-miR-363-5p hsa-miR-4742-5p hsa-miR-4487 hsa-miR-223-3p hsa-miR-1228-3p hsa-miR-6791-3p hsa-miR-652-3p hsa-miR-6851-5p hsa-miR-503-5p hsa-miR-93-5p hsa-miR-1304-3p hsa-miR-520h hsa-miR-877-5p hsa-miR-142-3p hsa-miR-128-3p hsa-miR-6165 hsa-miR-181d-5p hsa-miR-567 hsa-miR-122-3p hsa-miR-6513-5p hsa-miR-383-5p hsa-miR-5196-5p hsa-miR-4275 hsa-miR-106a-3p hsa-miR-519a-3p
hsa-miR-4310 hsa-miR-6868-3p hsa-miR-548ah-5p hsa-miR-4691-5p hsa-miR-302d-3p hsa-miR-6741-3p hsa-miR-153-5p hsa-miR-335-3p hsa-miR-222-5p hsa-miR-4797-5p hsa-miR-200a-3p hsa-miR-6856-5p hsa-miR-26b-5p hsa-miR-603 hsa-miR-548ao-3p hsa-miR-4524a-5p hsa-miR-139-5p hsa-miR-4722-5p hsa-miR-4514 hsa-miR-203a-3p hsa-miR-4772-3p hsa-miR-185-5p hsa-miR-1228-5p hsa-miR-199a-5p hsa-miR-548az-5p
hsa-miR-520a-3p hsa-miR-6809-3p hsa-miR-2278 hsa-miR-5692c hsa-miR-4438 hsa-miR-877-3p hsa-miR-1179 hsa-let-7a-5p hsa-miR-451b hsa-miR-4789-3p hsa-miR-132-3p hsa-miR-488-3p hsa-miR-29b-3p hsa-miR-3927-3p hsa-miR-146a-5p hsa-miR-4643 hsa-miR-590-3p hsa-miR-499b-5p hsa-miR-769-5p hsa-miR-141-5p hsa-miR-6870-3p hsa-miR-302b-3p hsa-miR-4727-3p hsa-miR-200c-3p hsa-miR-4733-3p
hsa-miR-490-5p hsa-let-7d-5p hsa-miR-5589-3p hsa-miR-1248 hsa-miR-155-5p hsa-miR-466 hsa-miR-1293 hsa-miR-5682 hsa-miR-4768-3p hsa-miR-548e-3p hsa-miR-6832-5p hsa-let-7a-3p hsa-miR-181a-5p hsa-miR-1279 hsa-miR-6748-5p hsa-miR-95-5p
